hsa-miR-367-3p
Homo sapiens, ENCORI (starBase), predicted sites supported by Argonaute CLIP-seq

Targets (1652):
AARS1, ABCA1, ABCC5, ABCD3, ABCF2, ABHD12, ABHD13, ABHD14B, ABHD17C, ABHD2, ABL2, ABLIM1, AC009779.3, AC012213.5, AC068896.1, AC093884.1, AC098850.3, AC132217.2, AC136475.9, ACAP2, ACOX1, ACTR1A, ACTR3, ACVR2B, ACVRL1,
ADAM10, ADAM19, ADAMTSL1, ADARB2, ADCY3, ADCY6, ADCY9, ADD1, ADD3, ADGRG6, ADGRL4, ADI1, ADM, ADO, ADRA2A, ADRB1, AFAP1, AFF1, AFF3, AFF4, AGFG1, AGGF1, AGO1, AGPAT5, AHCTF1,
AHCYL1, AHR, AICDA, AIDA, AIFM1, AKAP10, AL121758.1, AL592490.1, ALDH1A3, ALG10, ALG10B, ALKBH3, AMOTL2, ANAPC13, ANGEL2, ANGPTL2, ANK3, ANKRA2, ANKRD13C, ANKRD46, ANP32E, ANTXR1, ANXA7, AP000295.1, AP000944.5,
AP1AR, AP1G1, AP1M2, AP1S3, APAF1, APH1B, APLP2, APMAP, APPL1, ARCN1, ARF1, ARFGEF2, ARG1, ARHGAP24, ARHGAP29, ARHGAP5, ARHGEF10, ARHGEF17, ARID5B, ARIH1, ARIH2, ARK2N, ARL1, ARL10, ARL2BP,
ARL5B, ARMC1, ARMCX5-GPRASP2, ARPC2, ARPP19, ARRDC3, ARRDC4, ASAP1, ASB1, ASB7, ASF1B, ASH1L, ASPH, ASXL2, ATAD2B, ATF7IP, ATL3, ATMIN, ATN1, ATOSA, ATOX1, ATP10D, ATP11C, ATP13A3, ATP1B1,
ATP2A2, ATP2B1, ATP2B4, ATP5MJ, ATP5PB, ATP6V0A2, ATP6V1A, ATP6V1B2, ATP6V1H, ATP7B, ATP8B1, ATP8B2, ATRNL1, ATRX, ATXN1, ATXN7, AURKA, AUTS2, AXL, AZIN1, B4GALT1, BACH1, BAG5, BAK1, BASP1,
BAZ2A, BAZ2B, BCAT1, BCAT2, BCL10, BCL11A, BCL11B, BCL2L11, BCL9, BICD2, BIRC6, BLTP1, BLTP3A, BLZF1, BMAL2, BMP2K, BMPR2, BNIP2, BOD1L1, BPNT2, BRD10, BRMS1L, BRPF3, BRWD1, BSDC1,
BSN, BTBD2, BTG1, BTG2, BZW1, C11orf24, C19orf12, C21orf91, C2orf69, C4orf46, C5orf24, C6orf120, C6orf62, CACNA1I, CACNA2D1, CADM2, CALCOCO2, CALD1, CALM1, CALM3, CALU, CAMK1D, CAMK2A, CAMTA1, CAND1,
CANX, CAPRIN2, CASD1, CASP3, CAVIN2, CBFB, CBL, CBLN4, CBR4, CBX4, CCAR1, CCDC117, CCDC144A, CCDC186, CCDC50, CCDC71L, CCDC85A, CCDC85C, CCL22, CCNC, CCND1, CCND2, CCNE2, CCNG1, CCSER2,
CCT6A, CD276, CD2AP, CD44, CD46, CD47, CD55, CD59, CD69, CD9, CDC27, CDC37L1, CDC42, CDC42EP2, CDC42SE2, CDC6, CDCA7L, CDH1, CDH13, CDK13, CDK16, CDK17, CDK5R1, CDK6, CDKN1A,
CDKN1B, CDR2L, CEBPA, CEBPB, CELF2, CEND1, CENPF, CENPK, CENPN, CEP135, CEP20, CEP350, CERK, CFAP263, CFL2, CGGBP1, CHCHD10, CHD9, CHERP, CHGA, CHIC1, CHKA, CHML, CHMP3, CHMP7,
CHP1, CHRM2, CHST12, CHST9, CHTF8, CHTOP, CIAO2A, CIC, CIDEC, CILK1, CISD2, CLCC1, CLCN5, CLDN11, CLDN12, CLGN, CLIC4, CLK3, CLN8, CLSPN, CLTA, CLTC, CMBL, CMTR2, CNEP1R1,
CNIH1, CNKSR2, CNKSR3, CNNM4, CNOT2, CNOT4, CNOT6, CNR1, CNRIP1, CNTN1, CNTNAP1, COG3, COL12A1, COL19A1, COL1A2, COL27A1, COL4A1, COL5A1, COPS2, COX20, COX8A, CPD, CPEB2, CPEB3, CPEB4,
CPLX1, CPNE3, CPSF2, CPSF6, CPTP, CREB1, CREB3L2, CREB5, CREM, CRKL, CSE1L, CSF3, CSMD1, CST3, CTDSPL, CTDSPL2, CUL4A, CUTC, CUX1, CXCL5, CXorf38, CXXC5, CYLD, CYRIB, DAAM1,
DAB2IP, DACT1, DAG1, DBT, DCAF6, DCAF8, DCLK1, DCN, DCP1A, DCP2, DCTN3, DCUN1D4, DDHD2, DDI2, DDIT4, DDX3X, DDX3Y, DENND11, DENND1B, DENND4B, DENND5B, DENND6A, DERPC, DHFR, DHTKD1,
DICER1, DIDO1, DIRAS1, DKK1, DKK3, DLL4, DLST, DMD, DMXL1, DNAAF9, DNAJB12, DNAJB9, DNAJC27, DNAJC30, DNAJC5, DNM1L, DOCK5, DOCK9, DORIP1, DPY19L4, DPY30, DPYSL2, DPYSL3, DSC3, DSEL,
DST, DSTYK, DUS2, DUSP1, DUSP10, DUSP5, DUSP6, DYNLT3, DYRK2, E2F3, E2F7, EDEM1, EDEM3, EDIL3, EEA1, EEF1AKMT2, EEF1E1, EEF2K, EEIG1, EFNA5, EFNB2, EFNB3, EFR3A, EGFL7, EGR1,
EGR2, EID2B, EIF1, EIF1AX, EIF2AK2, EIF3J, EIF4A2, EIF4E, EIF4G2, EIF5, EIF5B, ELK4, ELL2, ELOA, ELOVL4, ELOVL6, EMB, EMCN, EML4, EN2, ENPP4, ENTPD4, ENTPD5, EP300, EP400,
EPB41L3, EPB41L4A, EPC2, EPDR1, EPG5, EPHA4, EPN2, EPS8, ERBIN, ERGIC2, ERLIN2, ERP44, ERRFI1, ESM1, ESR1, ESRP1, ESYT2, ETAA1, ETS1, EVI5, EVX2, EXOC3, EXOC5, EZH2, F11R,
F2RL1, FADD, FAM110C, FAM111A, FAM120A, FAM135A, FAM168B, FAM171B, FAM174A, FAM20C, FAM219A, FAM220A, FAM76B, FAM91A1, FAR1, FARP1, FAS, FAT1, FBN1, FBXO11, FBXO21, FBXO28, FBXO30, FBXO33, FBXO41,
FBXW7, FCHO2, FECH, FERMT2, FERRY3, FEZ2, FGD6, FGF2, FGF5, FGF9, FHIP2A, FHL2, FILIP1, FKBP14, FKBP1A, FMN2, FMNL2, FMR1, FNBP1L, FNDC3A, FNDC3B, FNIP1, FNIP2, FOSL2, FOXG1,
FOXJ3, FOXN2, FOXN3, FOXO3, FRS2, FRY, FRYL, FST, FUBP1, FUBP3, FUT8, FXR1, FZD10, FZD4, FZD6, G2E3, G3BP2, GAA, GABARAPL1, GABPA, GABPB1, GABRA2, GALNT7, GAN, GANAB,
GAP43, GART, GATA2, GATA3, GATA6, GATAD2B, GBP3, GCLC, GDF11, GDI2, GEMIN2, GFPT2, GGA3, GID4, GIGYF1, GIPC1, GIT2, GLCCI1, GLCE, GLRX3, GLS, GLYR1, GNAQ, GNB1, GNG12,
GNPDA1, GNPDA2, GNS, GOLGA1, GOLGA3, GOLGA4, GOLGA8A, GOLGA8B, GOLM1, GOLM2, GOLPH3L, GPATCH8, GPBP1L1, GPD2, GPM6B, GPR137B, GPR180, GPRASP3, GPRC5A, GRAMD1B, GRAMD2B, GRAMD4, GREB1L, GREM1, GRHL1,
GRHL2, GRIA1, GSE1, GSK3B, GSTA4, GTF2A1, GTF2E2, GTF3C4, GUCY1A1, GXYLT1, H3-3B, H3-5, HACD3, HACE1, HADHA, HAND1, HAND2, HAPSTR1, HAS2, HBS1L, HCN2, HDHD2, HDIP1, HECTD1, HECTD2,
HECW2, HERC4, HERPUD2, HGSNAT, HIPK1, HIPK3, HIVEP1, HLF, HMGA2, HMGCR, HMGCS2, HMX3, HNRNPA2B1, HNRNPA3, HNRNPH1, HNRNPM, HNRNPU, HOXA11, HOXA13, HOXA9, HOXB8, HOXC8, HOXD1, HOXD10, HOXD13,
HP1BP3, HRH1, HYCC2, IBTK, IDH1, IDH3A, IFITM1, IFNAR2, IGF2, IGFBP3, IGFBP5, IKZF2, IL10RB, IL1R1, IL6ST, ILF3, IMPA2, ING3, INHBB, INO80D, INO80E, INSIG1, INSIG2, INSM1, INSR,
IPO5, IREB2, IRGQ, IRS2, IRX2, ISCU, ITCH, ITGA5, ITGA6, ITGA8, ITGAV, ITGB3, ITM2B, ITPR1, ITPRID2, ITPRIPL2, ITSN2, JADE1, JARID2, JMJD1C, JMY, JOSD1, JPT2, JRKL, JUN,
KAT2B, KAT6A, KATNIP, KBTBD11-OT1, KCNA1, KCNC4, KCNK1, KCTD2, KDELR2, KDM2A, KDM4B, KDM5C, KDM7A, KDSR, KHNYN, KIAA0040, KIAA1671, KIF1B, KIF20A, KIF5B, KIFBP, KIT, KITLG, KLC1, KLF16,
KLF2, KLF3, KLF4, KLF5, KLF6, KLHDC10, KLHL11, KLHL14, KLHL15, KLHL18, KLHL3, KLHL31, KLHL42, KLHL9, KMT5B, KPNA1, KPNA5, LAMA4, LAMP2, LAPTM4A, LARGE1, LARP1, LATS1, LATS2, LBR,
LCOR, LDHB, LEPROTL1, LETM1, LGALS3BP, LGR4, LHFPL2, LHFPL6, LIFR, LIMA1, LIMCH1, LIN54, LIN7C, LMBR1, LMBR1L, LMNB1, LMO2, LNPK, LONP2, LONRF3, LPAR1, LPL, LPP, LRCH1, LRCH2,
LRIG2, LRP1B, LRRC58, LRRC8B, LTAP1, LTBP1, LTBP2, LURAP1L, LYPLA1, LYRM7, LYSMD3, LYSMD4, LZTS2, MACF1, MACIR, MACROH2A1, MAFG, MAFK, MAGOHB, MAL2, MAN1A1, MAN2A1, MAP1B, MAP2K4, MAP3K2,
MAP3K20, MAP3K21, MAP4K3, MAP4K4, MAP4K5, MAP9, MAPK1, MAPK14, MAPK1IP1L, MARCHF1, MARCKS, MARK1, MARS1, MAST3, MAST4, MAT2B, MATR3, MBD1, MBD2, MBD3, MBNL1, MBOAT1, MBOAT2, MCL1, MCM2,
MCOLN2, MDM2, MEAK7, MECP2, MED13, MED19, MED29, MEF2D, MEIS1, MEIS3, MET, METTL9, MEX3C, MFF, MFHAS1, MGAT4A, MIA3, MIB1, MICU1, MIDEAS, MIER1, MIER3, MIMS1, MIS12, MKLN1,
MKRN2, MLLT10, MME, MMP16, MOAP1, MOB4, MOBP, MOCS2, MORC3, MPHOSPH8, MPP1, MPPED2, MRFAP1L1, MRPL19, MRPL37, MRPS16, MRPS21, MRS2, MRTFB, MSANTD4, MSH2, MSL1, MSRB2, MTDH, MTF1,
MTF2, MTFMT, MTHFD2, MTMR1, MTMR4, MTMR6, MTMR9, MTPN, MTURN, MUCL1, MYCBP2, MYCL, MYEOV, MYH9, MYLIP, MYNN, MYO18A, MYO1B, MYO1C, MYO5A, MYT1L, N4BP2, NAA30, NAB1, NAB2,
NAGA, NAMPT, NAPB, NAPEPLD, NBR1, NCK2, NCKAP5, NCOA3, NCOA7, NDFIP1, NDUFA1, NDUFS1, NEBL, NECAP1, NEDD4L, NEFH, NEFL, NEK7, NEMP1, NEO1, NEXMIF, NF1, NF2, NFAT5, NFATC2IP,
NFIA, NFIB, NFIC, NFIX, NFYA, NFYB, NFYC, NIBAN1, NKAPD1, NKX3-1, NLK, NOL11, NOL4L, NOL7, NOLC1, NOM1, NOVA1, NPC1, NPNT, NPTN, NPTX1, NR1D2, NR3C1, NRAS, NRF1,
NRXN3, NSD2, NSD3, NSMAF, NT5E, NTN4, NUAK2, NUCKS1, NUDT21, NUFIP2, NUP160, NUP43, NUTF2, NXPE3, OCIAD1, OGFOD1, OLFM1, ONECUT2, OPA3, OSGIN2, OTUD3, OTUD4, OTUD6B, OTULIN, P2RY1,
P3H3, PAFAH1B1, PAIP1, PAK2, PALLD, PALM2AKAP2, PAM, PAPOLA, PAPSS2, PAQR3, PARD3B, PAWR, PAX5, PAX9, PAXIP1, PCDH1, PCDH11X, PCDH11Y, PCDH20, PCDH9, PCGF3, PCMTD1, PCNA, PCNX4, PCTP,
PDCD6IP, PDE10A, PDE3B, PDE4D, PDE8A, PDHB, PDPN, PDS5B, PDZD8, PEAK1, PEAR1, PELI1, PER2, PEX3, PEX5, PFKM, PFN2, PGAM5, PGRMC2, PHC3, PHLPP2, PHTF2, PI15, PIGA, PIK3C2A,
PIK3CB, PIK3R1, PIK3R3, PIKFYVE, PIM1, PIP5K1C, PITPNA, PITPNB, PITPNM2, PKDCC, PKP4, PLAG1, PLAGL2, PLCL2, PLD1, PLEKHA1, PLEKHA5, PLEKHB2, PLEKHG1, PLEKHG3, PLIN4, PLP2, PLPP3, PLPPR4, PMEPA1,
PMM2, PNISR, PNMA1, PNPO, POFUT3, POLK, POLR1B, POLR2M, POLR3E, PPARA, PPAT, PPCS, PPIC, PPID, PPIG, PPIP5K2, PPM1H, PPM1L, PPP1R12A, PPP1R12B, PPP1R12C, PPP1R15B, PPP1R2, PPP1R37, PPP1R3C,
PPP1R3D, PPP2R5A, PPP4R2, PPP4R3A, PPTC7, PRDM15, PRDM2, PRDX3, PRDX5, PREB, PRELID3B, PRKAA1, PRKAA2, PRKAB2, PRKCE, PRNP, PROSER1, PROX1, PRPF40A, PRR16, PRTG, PSD3, PSD4, PSMB6, PSMD12,
PSMD14, PSMD5, PSME3, PTAR1, PTBP3, PTEN, PTGER4, PTGES2, PTGFRN, PTGS2, PTK2, PTPN11, PTPN12, PTPN3, PTPRG, PTPRJ, PUS7L, PVR, PWP1, PYGO2, QKI, QSER1, RAB11FIP1, RAB11FIP2, RAB12,
RAB14, RAB18, RAB1A, RAB21, RAB29, RAB3B, RAB3C, RAB5A, RAB6A, RAB6B, RAB8B, RABGAP1L, RAC1, RAD21, RALA, RALYL, RANBP2, RANBP9, RAP1A, RAP1B, RAP2A, RAP2B, RAPGEF3, RAPH1, RASAL2,
RASSF3, RB1, RBAK, RBBP6, RBFOX1, RBFOX2, RBL2, RBM10, RBM27, RBM39, RBM47, RBPJ, RCAN2, RDH10, RECK, REG1B, REST, REV3L, REXO1, RFFL, RFLNB, RFX1, RFX7, RGL1, RGS3,
RGS5, RHOBTB3, RHPN2, RIC1, RIC3, RICTOR, RMND5A, RNF103, RNF11, RNF125, RNF13, RNF141, RNF166, RNF19A, RNF2, RNF214, RNF215, RNF217, RNF38, RNF4, RNF44, ROBO1, ROBO2, RORA, RPA2,
RPE, RPL15, RPL22, RPL22L1, RPL26L1, RPL28, RPL37, RPP30, RPRD2, RPS24, RPS6KA4, RPS6KB1, RPSA, RRBP1, RRN3, RSBN1, RTN1, RUNX1T1, RYBP, RYK, S100A2, S1PR1, SACM1L, SACS, SAMD8,
SAR1B, SASH1, SASS6, SATB1, SATB2, SBNO1, SBNO2, SC5D, SCAF11, SCARB2, SCG5, SCML1, SCML2, SCRN1, SDC2, SDE2, SEC24A, SEC62, SEL1L, SELENOT, SENP2, SEPTIN8, SERBP1, SERTAD2, SERTAD3,
SERTAD4, SESN3, SESTD1, SETD1B, SETD2, SETD5, SETD7, SF1, SFMBT2, SFXN1, SGCB, SGK1, SGK3, SGPP1, SH2B3, SH3BP2, SH3BP4, SH3D19, SH3PXD2A, SHCBP1, SHE, SHISA5, SIK1, SIK2, SIRPA,
SIRT6, SKI, SKIL, SLAIN1, SLAIN2, SLC11A2, SLC12A2, SLC12A5, SLC16A10, SLC16A6, SLC1A2, SLC22A9, SLC23A2, SLC24A3, SLC25A10, SLC25A16, SLC25A32, SLC25A36, SLC25A45, SLC2A13, SLC2A3, SLC30A7, SLC37A3, SLC38A1, SLC38A2,
SLC39A6, SLC40A1, SLC45A3, SLC46A3, SLC4A4, SLC4A7, SLC50A1, SLC6A1, SLC6A14, SLC6A15, SLC7A1, SLC7A11, SLC7A6, SLC9A1, SLC9A2, SLC9A7, SLFN5, SLMAP, SLX4, SMAD3, SMAD6, SMAD7, SMG1, SMIM11, SMIM14,
SMIM26, SMPD1, SMU1, SMURF1, SNAI1, SNAP23, SNAP91, SNAPC1, SNN, SNRPN, SNX10, SNX13, SNX18, SOBP, SOCS5, SOCS6, SORBS1, SOX11, SOX4, SOX9, SPAG5, SPARC, SPATA2, SPECC1L, SPIDR,
SPOCK2, SPOPL, SPRYD4, SPSB1, SQLE, SRD5A1, SREK1, SREK1IP1, SRL, SRP19, SRP9, SRPK2, SRPRA, SRRM4, SRSF3, SRXN1, SSBP3, SSR2, SSR3, ST3GAL2, STAG2, STAM, STARD7, STAT2, STAU2,
STC1, STEAP2, STEAP3, STIL, STOM, STRN, STRN3, STS, STX11, STX16, STX17, STX6, STXBP1, STYX, SUMF2, SUN1, SUPT16H, SV2A, SVIP, SYBU, SYN2, SYNDIG1, SYNJ1, SYPL1, SYT1,
SYTL5, SZRD1, TAB2, TACC1, TACC2, TAF1, TAF15, TAF5L, TAGAP, TAOK1, TARBP1, TASOR, TBC1D5, TBC1D8, TBL1XR1, TCEAL4, TCF4, TCFL5, TCP1, TEAD1, TECPR2, TEF, TENT2, TENT4A, TENT4B,
TENT5A, TES, TESK1, TET3, TEX2, TFPI, TFPI2, TFRC, TGFB1I1, TGFBR1, TGIF1, TGM2, THAP9, THOC2, TIA1, TIGD7, TLCD4, TLR4, TM2D2, TM9SF3, TMC7, TMCC1, TMCC3, TMED10, TMED4,
TMED5, TMEM121B, TMEM127, TMEM128, TMEM143, TMEM181, TMEM184B, TMEM242, TMEM255A, TMEM263, TMEM267, TMEM268, TMEM33, TMEM47, TMEM50A, TMEM87A, TMEM98, TMEM9B, TMF1, TMT1A, TMX4, TNFRSF10B, TNFRSF13B, TNFRSF19, TNKS,
TNPO1, TNPO3, TNRC6B, TNS1, TOB1, TOB2, TOP1, TOR1AIP2, TOR1B, TOR4A, TP53, TPCN1, TPD52, TPM1, TPM4, TPPP, TRAF3, TRAFD1, TRAK1, TRAK2, TRAM2, TRAPPC2, TRIAP1, TRIM25, TRIM36,
TRIO, TRIP13, TRNT1, TSC1, TTC17, TTC28, TTC9, TTPAL, TTYH3, TULP4, TWSG1, TXLNA, TXNIP, TXNL1, TXNRD1, UBAC2, UBE2D1, UBE2G1, UBE2Q2, UBE2W, UBE2Z, UBE3A, UBIAD1, UBR5, UBTD2,
UBXN1, UBXN4, UGP2, ULBP2, ULK1, ULK2, UPF2, UQCRB, USF2, USP11, USP21, USP25, USP28, USP31, USP34, USP38, USP44, USP45, USP46, UST, UTP15, UVRAG, VAT1, VCF1, VCL,
VCPKMT, VEZT, VMA21, VMP1, VPS13C, VPS18, VPS36, VPS37B, VPS4B, VPS54, VSIG10, WASF3, WASHC5, WASL, WDFY3, WDR20, WDR26, WDR43, WDR72, WDR76, WDR81, WEE1, WNT5A, WRNIP1, WWP2,
XBP1, XKR7, XPNPEP3, XRN1, XYLT2, YAP1, YIPF4, YIPF5, YOD1, YTHDF3, YWHAH, ZBTB10, ZBTB11, ZBTB18, ZBTB20, ZBTB34, ZBTB7A, ZC2HC1A, ZC3HAV1, ZCCHC14, ZCCHC2, ZDHHC21, ZDHHC5, ZDHHC6, ZEB2,
ZFAND5, ZFC3H1, ZFHX3, ZFHX4, ZFYVE21, ZHX1, ZHX2, ZMAT3, ZMIZ1, ZNF121, ZNF140, ZNF148, ZNF207, ZNF217, ZNF224, ZNF24, ZNF25, ZNF253, ZNF260, ZNF264, ZNF267, ZNF292, ZNF320, ZNF322, ZNF365,
ZNF430, ZNF469, ZNF506, ZNF507, ZNF512B, ZNF516, ZNF521, ZNF530, ZNF532, ZNF595, ZNF654, ZNF689, ZNF711, ZNF714, ZNF721, ZNF772, ZNF776, ZNF8, ZNF804A, ZNF813, ZNF827, ZNF92, ZNRF2, ZRANB2, ZSCAN12,
ZSCAN18, ZSCAN29
